Kinetoplast
Homo sapiens, Harmonizome dataset COMPARTMENTS Text-mining Protein Localization Evidence Scores 2025

A sub-structure within the large single mitochondrion of kinetoplastid parasites and which is closely associated with the flagellar pocket and basal body of the flagellum. (Gene Ontology, GO_0020023)

Link: http://amigo.geneontology.org/amigo/term/GO:0020023
Set type: cellular component
Association: protein-cellular component associations from automated text-mining of biomedical literature
Measurement: association by text-mining

Genes (1000):
LMLN, VPS72, TOP2A, TUT1, HSPA4, TOP2B, SPATA31A7, ZFP2, ZFP3, MTPAP, CBARP, CRABP2, FBF1, POLI, KIFAP3, TRIM55, RPS12, POLR2L, ERV3-1, ERVFRD-1, TRIM63, VSX2, SLPI, MYC, RBM27,
ERVW-1, APOL1, PTGER1, IFNG, TOP1, TBCCD1, GAPDH, TAMALIN, RBP7, PAPOLB, PXDNL, PXDN, PAPOLA, CCNL2, CYP51A1, H1-0, H2BC21, PAPOLG, MORN1, SPEF1, RBM6, H2AC20, H2AC19, PPIL2, TMSB10,
SPAG6, PYDC1, PIGK, TBL1X, AURKB, SLC25A21, TOP1MT, PIF1, IL10, CD4, ZFP1, POLG2, ADCY10, PGK2, RAD51, TLK1, TNF, DNAH8, H6PD, CD8A, TUB, TUT7, AQP2, ANXA5, PRIMPOL,
PEX11A, HPR, MASP1, TDP1, TUT4, PABPC1, UBL4A, LGALS3BP, H3-4, IL4, H3-5, H3-7, H3C13, RBP5, FDPS, ORC3, H3-3B, MND1, HSPA9, PHGDH, PADI2, ARHGEF7, CDC6, DHFR, SPTLC2,
TATDN3, TBPL1, ASTL, RAB11A, CTSL, SNAPC3, RMI1, TIMM17A, DPAGT1, KRT26, HSP90AB1, APRT, SASS6, AGO1, HSP90AA1, TLK2, TATDN1, ARL2, MVK, TOP3A, H4C7, CALML3, SPTLC3, DNTT, CALML6,
CALML4, CALML5, ORC4, CALM3, H4C15, SPTLC1, LAP3, CLTCL1, KIN, SPO11, SETMAR, PTGER3, CENPA, CYCS, RAB5A, PABPN1, LINS1, TCN2, LGALS13, TPI1, PCNA, TLR9, BMAL2, CLTC, UBP1,
GTPBP4, AGO4, PLK1, CALR, NISCH, IL2, MYB, TFRC, TINAGL1, POTEF, TBCC, ARG2, SPINK8, SSBP3, IL6, CLINT1, DLC1, KRT37, H2AX, SEM1, CPSF3, TBL1XR1, NDC80, NME2, EIF4A1,
TP53, DHFR2, FYRD1, PPEF1, CDC45, EIF4A2, HPRT1, SERPINA7, H2AZ1, PIWIL4, GUSB, GABARAPL1, POLL, MCMBP, RAD50, GABARAPL2, PIWIL1, INS, TLR7, PAQR7, NMT1, LIN9, CDC14A, ATM, PGK1,
OGG1, ORC6, DNAJC22, RAB28, FEN1, GPT, PEX19, SLCO6A1, NUTF2, H2BC26, LRIG1, SPACA3, EIF4E, PRODH, GATD3, CCNH, HYDIN, SIRT2, DHX9, H2BC1, PAF1, IL1B, H2BK1, ANAPC11, H2BW1,
H2BW2, H2BC12L, H2BC13, WEE1, CDK1, H2BC18, H2BC9, H2BC14, H2BC17, CPB1, RPL7A, CYB5R4, ADGRL3, STIP1, H2BC15, H2BC3, H2BC11, NIPSNAP3B, H2BC12, CD302, CRK, TGFB1, HUS1, CHD7, H2BC4,
H2BC5, CD1D, PTPRC, PTBP3, FDFT1, EVI5L, CTRL, HSPD1, RASSF4, CYB5R5, ERCC6L, BRCA2, NUF2, CHEK1, ATP7A, ADAT3, ESPL1, NXF1, CCS, CDC27, TUBGCP3, CPAP, GK2, SKP1, TUBD1,
ZCCHC17, ESCO2, CFAP52, CDIPT, LYRM4, GK, PTTG2, UQCRFS1, RACK1, R3HCC1L, TK2, TERT, SERPINH1, IFT52, CYB5R2, CDT1, RAD9A, PKM, ANXA8L1, EEF1A1, MSMB, POLN, RNASEH2A, UFM1, CDK2,
ACO1, ESCO1, NAA11, GOLPH3, PPA1, DOT1L, POLRMT, PARP1, NTSR1, RAD52, LAMP1, IFNA1, HSPB6, H1-1, FIGN, FN1, CD1E, RNASEH1, POLA1, MCM3, PUM3, RPS7, EIF4G1, LOC102724560, CYB5R1,
CDK12, SRMS, TDP2, GLRX, CASP3, NMD3, PTGS1, DICER1, PLSCR1, RAD54L2, SP100, SPAG16, SMARCA2, CEPT1, ADAM7, ACO2, IL17F, CD1B, SMARCA1, CFAP43, CRCT1, DNM1L, TOMM22, MX2, ALDH7A1,
NTPCR, CHKA, HSPE1, SLC19A2, DNAL1, CNOT1, ADSL, GGPS1, BLM, ITGAX, TNFRSF10B, SPAST, ARL3, CTDP1, SSRP1, PTTG1, LDLR, C3, TOP3B, TIMM50, DYNC2H1, CD40, SENP6, ZNF569, RPF2,
NUSAP1, RAB21, CETN2, DYRK1A, RRS1, SNTG2, SF3A3, IL12A, AZIN2, EIF4G3, APEX2, MAPK1, CTXN1, CYB5R3, MCM9, SIRT1, IDH1, MICU2, THOC3, TLR2, SLC19A1, PITRM1, CD1C, FHDC1, SLC38A3,
KIF2C, FBL, EEF2, XPO1, SENP3, EIF4A3, DEF6, CD300C, ORC5, SLC38A1, KCNIP4, ENTPD1, GMPS, ITGAM, UBE2B, MYD88, TSTD1, ENDOV, KIR3DL2, IDH2, ACOX1, SRSF1, DROSHA, DNA2, RAB4A,
IMPDH2, RO60, PRIM1, AGFG1, PNISR, PIK3CA, AKT1, SNAP91, MSH3, CSF2, DCTD, SPINK1, CFAP44, CRABP1, PEX16, PRKDC, PNKD, PPTC7, NANOS2, IFNB1, LSM2, SMARCA4, NUCB1, SUPT16H, BTNL2,
POLM, POLR2A, KCNH2, AKR1B10, RBKS, ZER1, SESN1, XPC, VDAC1, KAT2A, PMCH, TNFSF13B, CLSTN1, CMBL, EIF4E3, COX15, ADAT2, UMPS, TUBGCP4, HMGCR, CDC34, LY6E, PPP4C, TPD52, ABCC3,
SLC11A1, DNAJB1, CDC20, DNAJC19, IL5, TIMM10, STYX, CSHL1, IL13, MTOR, ENDOU, PIK3CB, ZNF629, ZNF763, MTAP, ZNF44, ZNF501, STX16, PACRG, ZNF436, NOP56, FAM170A, CHEK2, TMSB15B, EIF2S1,
FCGR2B, CETN1, BCL2, LOC102723407, LAMP2, PSPC1, RSPH6A, SMARCA5, XRN1, RNASE7, PPBP, AK1, ZCWPW1, PIK3CG, ARF1, KAT2B, BRCA1, CDC5L, ACP4, MCM8, MICU1, ISYNA1, TUBE1, COL7A1, LSM12,
PPIG, PRORP, CKAP5, CEP135, CCL2, DNMT1, C4A, GMPR, UPF1, AGL, LMAN1, CNOT9, ATP12A, ATP4A, ESS2, EIF4E2, APEX1, TBCE, ENTPD8, SC5D, MCU, IL1A, ENTPD2, FTSJ1, CTSB,
JUN, KRT76, TLR3, GLO1, PADI3, PIK3C3, SSNA1, UBE2A, THSD4, ASAP2, INCENP, PAICS, MCM7, UNC119, RPS3, REC8, KIF23, PIGZ, MSH6, LOC124905743, SNRPD3, ENPEP, TSEN15, REV3L, LSM7,
DHX15, TSR1, RER1, PABPC3, NAA60, EXOSC10, EN2, MIIP, TOMM40, HNMT, MORC1, AZU1, CDCA8, PIKFYVE, HDAC9, OPN1LW, AGTR2, TLR4, KCNF1, C8A, DNAH10, PRKACG, TXN2, AMPD2, HNRNPH2,
SERPINE2, SPC24, HELQ, FCGR3B, MCM4, PRKCA, PRKACB, AQP3, BUB1, ITK, POU2F3, PRAC1, AGO2, CFAP99, UNG, SMPD2, REEP5, CD19, TRIM54, TWNK, ATP5PO, NFKB1, MAPK4, TFAM, CTRB2,
TYRP1, KNTC1, CENPE, PEX13, DNAI1, MCUB, HSD17B6, CTRB1, PRH1, HSPA5, TPT1, SAMHD1, ALDH4A1, GLYATL1, PMPCB, CRY1, PEX7, CDC16, H3C7, GSX1, RECQL4, PHB1, CR2, SCAI, PRH2,
SARS1, DYNC2I2, SAMM50, FASLG, XRCC5, IFT27, HNRNPF, FTSJ3, TENT4A, FOXP3, REXO2, DRC4, ACP6, PLA2G2A, UGGT1, TREML4, CSRP1, HPSE, SARS2, MYH14, GLRX2, PIGQ, SLAMF1, LGALS4, CD69,
UPB1, RAB1A, TYMS, DLGAP3, ESF1, KIF2B, PLEK2, PHF12, REL, SERPINA2, ELMOD2, TIMM44, RHOA, UBA7, SMC3, VCP, CCNB1, IFT22, UBA1, TEFM, BMP7, PADI6, NDUFAB1, B2M, EEF1A2,
TBX1, TRIM21, PLEK, MOGS, FUZ, EXOC6, ADCY4, CD86, MSH4, CHIT1, MNAT1, NLRP3, SMC5, PPP6C, EEF1B2, PRDM16, IMPDH1, AASDHPPT, CD80, TOMM20, VAMP7, MTRF1, DCP2, CD68, MBL2,
CASP8, GBE1, PEX5, CCL7, RPS10-NUDT3, MGAM, MRC1, DTYMK, PRDX5, LOX, NFS1, GUK1, CCNA1, MLEC, TFDP3, HBB, PLPP6, TAC4, MUC13, PSMA1, POLR1A, CANT1, LDHD, APP, NPS,
ATP5IF1, KLK15, RAD21, TIMM8A, SEC13, RBX1, PRDX2, MCUR1, UBA2, LONP1, AMPD3, VCX, RAB18, LPIN3, MYCN, EMC2, MPZ, RAB2A, MTERF1, IFT140, CXCL10, KNL1, LNX2, ERCC2, AURKA,
PRSS58, EIF1, CUL1, TIMM8B, TRUB1, IGFBP2, MSRB2, UBE2I, TBR1, NAA80, AMIGO1, FUT1, SNRPA, CCNI, ENTPD3, RPA3, LGALS3, DUSP11, ECT2, SNRNP70, PSMA6, PEX12, BDP1, MOB1B, PCYT2,
ATAT1, AKR1C3, CCL4, CS, FAT1, ACE, LARS2, RTCA, TOMM70, CD207, HSPBP1, SSBP1, EDC4, PRTN3, ABCB1, CDC23, KRT28, ENO1, RPP25, DNTTIP2, CASP9, ZC3H12D, TG, PSMD5, ABCC1,
CCNA2, CTSS, HDAC1, ISCU, CA1, FCGR2A, SUMO1, NIPAL3, API5, PI4KB, CAMK2G, SUPV3L1, HFM1, SNRPN, EXO1, SUMO2, PTBP1, GALE, DNAAF2, MUTYH, PI3, RAI1, KIF4A, SLC25A6, IL18,
BUB1B, TOPBP1, CDC26, TYW3, NUDT1, XRCC6, RAB6A, NIPAL2, COPB1, CSNK2A2, INO80B, BUB3, HDAC2, UBE2D1, INTU, RABIF, DHX37, DNAAF4, ZRSR2, KIF9, ENDOG, GLB1, PNPT1, MAP2K5, HNRNPH1,
STAT1, STAT3, PDE4A, XRCC1, MOCS3, ESR1, GDA, CEP43, MINDY4, RPL12, ACD, CSF1, CD55, WDPCP, PHB2, LTF, WARS1, PDP2, AMIGO2, NXNL2, RPIA, CDC25C, NMT2, CCL5, GNPDA2,
EEA1, ARL4A, ITPA, UBA6, NIPAL1, PMEPA1, RSPH3, CARD16, SELL, MIPEP, WRN, DPP3, RAB5B, KRT77, HSPA8, ATG5, XRCC4, PARG, PTAFR, CDC123, PPY, ALPP, RUVBL2, PPP2R1B, TTC1,
MAPK6, ERICH5, NSF, CAPN7, TCERG1, FBXO2, EFTUD2, CPNE1, NR0B2, GPHRA, AMPD1, ANKRD2, WDR1, IFT172, ATRIP, BRD1, SEC16B, HNRNPC, TRAPPC3L, SNU13, SRC, THOP1, NOP2, CNOT2, PRUNE1,
LRBA, ADSS2, CTLA4, CAMK4, PLK4, CENPC, MDC1, RBM3, SIGLEC1, BBS1, FAM20C, PPP1R9B, TRIP12, ZC3H13, NXN, GPT2, SEPSECS, MCM6, MZT1, TRMT5, TAAR9, EPN3, PIGC, S100G, LARS1,
NCOA2, ATG7, NREP, MYH13, ASS1, KDM1B, PLSCR5, OSTF1, CLPB, EN1, CD44, NSMCE3, MBD4, RING1, EIF3B, EIF2B4, PARN, HIF1AN, HTATIP2, NFKBIA, UBE2K, TCHH, PAEP, EPN2, ADA
